Organism: Macaca mulatta
Source: Gene Ontology annotations
Aspect: molecular function
Evidence codes: IBA biological aspect of ancestor; IEA electronic annotation

Genes annotated directly (2):
- HTR2A (5-hydroxytryptamine receptor 2A): enables, IEA; IBA
- HTR5A (5-hydroxytryptamine receptor 5A): enables, IEA; IBA

Genes annotated directly: enables, IBA; IEA (10):
- HTR4 (5-hydroxytryptamine receptor 4)
- HTR2B (5-hydroxytryptamine receptor 2B)
- HTR6 (5-hydroxytryptamine receptor 6)
- HTR2C (5-hydroxytryptamine receptor 2C)
- HTR1D (5-hydroxytryptamine receptor 1D)
- HTR1E (5-hydroxytryptamine receptor 1E)
- HTR1B (5-hydroxytryptamine receptor 1B)
- HTR1A (5-hydroxytryptamine receptor 1A)
- HTR7 (5-hydroxytryptamine receptor 7)
- HTR1F (5-hydroxytryptamine receptor 1F)

GO term: G protein-coupled serotonin receptor activity
Combining with the biogenic amine serotonin and transmitting the signal across the membrane by activating an associated G-protein. Serotonin (5-hydroxytryptamine) is a neurotransmitter and hormone found in vertebrates and invertebrates.
Identifier: GO:0004993
Synonyms: 5-HT receptor; 5-hydroxytryptamine receptor; G protein coupled serotonin receptor activity; G-protein coupled serotonin receptor activity
Parent terms: is a G protein-coupled amine receptor activity
Child terms with annotated genes: Gi/o-coupled serotonin receptor activity (6); Gq/11-coupled serotonin receptor activity (3)
